Organism: Caenorhabditis elegans
Source: Gene Ontology annotations
Aspect: molecular function
Evidence codes: IBA biological aspect of ancestor; IEA electronic annotation

Genes annotated directly (1):
- ZK563.2 (Sodium-dependent phosphate transport protein 2B): enables, IEA

Genes annotated directly: enables, IBA (6):
- pitr-1 (Phosphate transporter)
- pitr-2 (Phosphate transporter)
- pitr-3 (Phosphate transporter)
- pitr-4 (Phosphate transporter)
- pitr-5 (Phosphate transporter)
- pitr-6 (Phosphate transporter)

GO term: sodium:phosphate symporter activity
Enables the transfer of a solute or solutes from one side of a membrane to the other according to the reaction: Na+(out) + phosphate(out) = Na+(in) + phosphate(in).
Identifier: GO:0005436
Synonyms: sodium/phosphate symporter activity
Parent terms: is a phosphate transmembrane transporter activity; is a solute:sodium symporter activity
